Organism: Homo sapiens
Source: Probes & Drugs

Targets (4):
- ALDH1A1 (aldehyde dehydrogenase 1 family member A1): biochemical pActivity 4.6
- KMT2A (lysine methyltransferase 2A): biochemical pActivity 5.0
- LMNA (lamin A/C): biochemical pActivity 4.7
- MEN1 (menin 1): biochemical pActivity 5.0

Compound: PD228982
